Gene list: dysmorphic
Species: Homo sapiens
Database: Harmonizome dataset GeneRIF Biological Term Annotations
Set type: biological term
Association: gene-biological term associations from literature-supported statements describing functions of genes
Measurement: association by literature curation

Genes (19):
- ANGPTL3 (angiopoietin like 3)
- AP4M1 (adaptor related protein complex 4 subunit mu 1)
- APC (APC regulator of Wnt signaling pathway)
- APP (amyloid beta precursor protein)
- ARSA (arylsulfatase A)
- BAX (BCL2 associated X, apoptosis regulator)
- BCL2 (BCL2 apoptosis regulator)
- BCL2L1 (BCL2 like 1)
- BMP2 (bone morphogenetic protein 2)
- CHDH (choline dehydrogenase)
- KCNJ2 (potassium inwardly rectifying channel subfamily J member 2)
- LMNA (lamin A/C)
- MAN1B1 (mannosidase alpha class 1B member 1)
- NF2 (NF2, moesin-ezrin-radixin like (MERLIN) tumor suppressor)
- SEPTIN9 (septin 9)
- SOX5 (SRY-box transcription factor 5)
- TP53 (tumor protein p53)
- TUBB2B (tubulin beta 2B class IIb)
- VHL (von Hippel-Lindau tumor suppressor)
